Set: Combined immunodeficiency due to MALT1 deficiency ORPHA:397964
Species: Homo sapiens
Database: Enrichr library Orphanet Augmented 2021
Set type: genes associated with a disease
Resource: http://www.orphadata.org/

Genes (101):
RAPGEF6, STK17B, BIRC3, SCAF11, FAS, BNIP2, MIER1, RESF1, MAP3K1, GPR18, SP3, ANKRD44, PIK3CA, IRF4, MAP3K2, TXK, TUT7, NIN, PCNX1, OTULIN, PAG1, ZNF267, SMCHD1, STK4, CHD1,
GCSAM, WASHC4, DNAJB14, ATP11B, ROCK1, LNPEP, ZFX, HELB, ETS1, KDM5A, ACAP2, PYHIN1, CASP8, XRN1, CD226, MALT1, PTPN22, GPR174, REL, RAB8B, LY9, PRDM1, USP15, ZBTB1, BTLA,
TNFAIP8, CRLF3, SP140, TNFAIP3, CCR4, IL7R, IKZF3, TRAF3IP3, GVINP1, ZNF699, DENND4A, ATM, AKAP13, CYLD, ITSN2, IL21R, ZNF101, SETX, ITK, ZBTB24, RASA2, NFKB1, ELK4, SF3B1, CLEC2D,
GPR15, GPR183, ZC3H12D, P2RY10, SLFN12L, ZNF800, ZBTB25, RELCH, SLAMF6, MORC3, CREB1, MRPL37P1, VCPIP1, INTS6, MDFIC, SMC5, BACH1, CD28, BTAF1, RIC1, NPAT, SLC30A7, PIK3C3, STK17A, E2F3P1,
LAX1
